Regulator (lncRNA or gene): CARMN (cardiac mesoderm enhancer-associated non-coding RNA)
Species: Homo sapiens
Database: LncTarD

Positively regulated targets (1):
- AXIN2 (axin 2): Urinary bladder cancer, ceRNA(miR-1275), WNT/beta-catenin signaling pathway(-);cancer progression(-); PMID 30471109

Negatively regulated targets (1):
- MIR21 (microRNA 21): Laryngeal squamous cell carcinoma, DNA methylation, cell migration(-);cell invasion(-); PMID 31872875
